Transcription factor: Cdyl (chromodomain protein, Y chromosome-like)
Species: Mus musculus
Database: TFLink, small- and large-scale evidence

Targets (11):
- Adgrb3 (adhesion G protein-coupled receptor B3)
- Cacng2 (calcium channel, voltage-dependent, gamma subunit 2)
- Cacng3 (calcium channel, voltage-dependent, gamma subunit 3)
- Glra1 (glycine receptor, alpha 1 subunit)
- Gm20715
- Gpr158 (G protein-coupled receptor 158)
- Gprin1 (G protein-regulated inducer of neurite outgrowth 1)
- Lhx3 (LIM homeobox protein 3)
- Mapk8ip2 (mitogen-activated protein kinase 8 interacting protein 2)
- Pax5 (paired box 5)
- Scrt1 (scratch family zinc finger 1)
